microRNA set: bisphosphoglycerate mutase activity (GO:0004082)
Species: Homo sapiens
Database: miEAA, GO Annotations indirect mature

microRNAs (83):
hsa-miR-1207-5p hsa-miR-122-5p hsa-miR-1233-5p hsa-miR-1273h-5p hsa-miR-128-3p hsa-miR-1321 hsa-miR-1343-3p hsa-miR-143-5p hsa-miR-144-3p hsa-miR-148b-3p hsa-miR-149-3p hsa-miR-17-5p hsa-miR-181a-5p hsa-miR-181d-5p hsa-miR-186-5p hsa-miR-193b-3p hsa-miR-196a-5p hsa-miR-2467-3p hsa-miR-30b-3p hsa-miR-3126-5p hsa-miR-3144-5p hsa-miR-3184-5p hsa-miR-3191-3p hsa-miR-324-5p hsa-miR-331-3p
hsa-miR-340-3p hsa-miR-3665 hsa-miR-3689a-3p hsa-miR-3689b-3p hsa-miR-3689c hsa-miR-3907 hsa-miR-3944-5p hsa-miR-423-5p hsa-miR-4268 hsa-miR-4270 hsa-miR-4302 hsa-miR-4441 hsa-miR-4448 hsa-miR-4504 hsa-miR-4645-3p hsa-miR-4652-5p hsa-miR-4667-5p hsa-miR-4688 hsa-miR-4697-3p hsa-miR-4700-5p hsa-miR-4728-5p hsa-miR-4739 hsa-miR-4756-5p hsa-miR-4763-3p hsa-miR-483-5p
hsa-miR-484 hsa-miR-486-3p hsa-miR-542-3p hsa-miR-589-5p hsa-miR-615-3p hsa-miR-657 hsa-miR-6721-5p hsa-miR-6733-3p hsa-miR-6742-3p hsa-miR-6743-5p hsa-miR-6754-5p hsa-miR-6772-3p hsa-miR-6778-5p hsa-miR-6779-5p hsa-miR-6780a-5p hsa-miR-6783-3p hsa-miR-6785-5p hsa-miR-6799-5p hsa-miR-6801-5p hsa-miR-6804-5p hsa-miR-6810-5p hsa-miR-6852-5p hsa-miR-6873-5p hsa-miR-6875-5p hsa-miR-6883-5p
hsa-miR-7106-5p hsa-miR-7112-5p hsa-miR-7845-5p hsa-miR-8089 hsa-miR-92b-3p hsa-miR-93-5p hsa-miR-939-3p hsa-miR-96-5p
